Organism: Homo sapiens
Source: Probes & Drugs

Targets (6):
- TAAR1 (trace amine associated receptor 1): cellular pActivity 5.68
- HTR3B (5-hydroxytryptamine receptor 3B): biochemical pActivity 6.68; cellular pActivity 6.7
- HTR3C (5-hydroxytryptamine receptor 3C): biochemical pActivity 6.68; cellular pActivity 6.7
- HTR3D (5-hydroxytryptamine receptor 3D): biochemical pActivity 6.68; cellular pActivity 6.7
- HTR3E (5-hydroxytryptamine receptor 3E): biochemical pActivity 6.68; cellular pActivity 6.7
- HTR3A (5-hydroxytryptamine receptor 3A): biochemical pActivity 6.68; cellular pActivity 6.7

Compound: PD129496
